PD226493
Homo sapiens, Probes & Drugs

Targets (6):
- MAPT (microtubule associated protein tau): biochemical pActivity 5.12
- CTDSP1 (CTD small phosphatase 1): biochemical pActivity 5.62
- RORC (RAR related orphan receptor C): biochemical pActivity 4.45
- KMT2A (lysine methyltransferase 2A): biochemical pActivity 4.85
- MEN1 (menin 1): biochemical pActivity 4.85
- POLB (DNA polymerase beta): biochemical pActivity 4.95
